# MAFG (MAF bZIP transcription factor G)

Organism: Homo sapiens
Source: ChEA3 tissue library, colon
Content: genes co-expressed with the factor in samples of this tissue

Co-expressed genes (300):
NACC1, QSOX2, YWHAG, ELAVL1, RAI1, PTBP1, UBFD1, SPINDOC, RAD23B, STIP1, FOXK2, SLC3A2, UBE2O, YRDC, TRIM28, NIPA1, SRP68, FGFRL1, STK35, KHSRP, GANAB, GTF3C1, NUP188, PFKP, EPHA2,
TENT4A, CDR2L, KPNA2, DVL1, AEN, B4GALT5, NOC2L, YTHDF1, UBQLN1, BOP1, ARHGAP39, DUSP4, CILP2, PLEKHN1, POM121C, WDR45B, HMGXB3, SNRPB, BCL9L, ANKRD11, FOXD4, ENTR1, PRPF8, FUBP3, EIF4G1,
SNAPC4, FARSA, PPP2CA, CDCA5, EIF4H, WWC1, ADGRL1, GPR3, USP5, TNPO2, SNRNP200, FXR2, SLC4A2, LMNB2, TGM1, MRGBP, PPRC1, SOCS7, CCT7, ATAD3A, PABPC4, ASB1, UBE2Z, MAP2K1, EMC8,
ELFN2, RANGAP1, SLC25A32, PTDSS2, BUD23, HSP90AB1, GTF3C4, FOXD4L1, NKRF, DNAAF5, POMGNT2, HMGA1, CARM1, SSRP1, SRSF9, POM121, UTP18, USP22, FSCN1, TCF3, PGAM1, MTHFD1L, ERF, RCC2, CSNK2A2,
DHX33, PSMD3, SRRT, PRRT4, RNF40, ETF1, TFDP1, FBXO41, CBX6, RAC3, ALYREF, KIFC1, RPA1, PIP5K1A, GNB1, SMG8, SETD1A, ABCC1, UBE2S, TNFRSF12A, SLC16A3, CAD, ATP11A, MRFAP1, GBX1,
CBARP, AP3D1, PPP2R2A, MFSD12, U2AF2, UTP4, NOP2, MAPRE1, CHD4, SLC41A1, TPD52L2, KHDRBS1, AC026954.6, DIAPH1, RNF4, DHX9, PRRC2A, TMEM201, CBX2, GEMIN4, PRDX1, NOMO1, NPHP4, MAML1, FAF2,
PLAC8L1, CTU2, BCORL1, STRN4, FAM168B, DYNLL2, GUCA1B, AGAP3, TSSK5P, WDR5, CHTF8, CDC6, TP73, PI4K2A, PERM1, TSPAN5, TYMS, DNMT1, FASN, XPO5, TCP1, HCFC1, SS18L1, OTX1, HOXC9,
KIF18B, UBA1, ZIC2, DHX37, RECQL4, ZMYND19, SCRIB, ANKRD52, PPP5C, KMT5A, CDH22, CCT8, ESPL1, SAMD4B, NAT10, B4GALNT1, RUVBL2, POLR3H, FTSJ3, DBNDD1, SHCBP1, MCM7, MSLNL, PSMB7, CPNE7,
MIEF1, BTG3, GABRQ, KPNB1, CCT5, CHRNA10, AOC2, SLC7A5, MDC1, USP32P3, LARGE2, RRP1B, LHX2, TMEM132A, SUFU, TOP1, MLLT1, ERH, RBMXL2, P4HB, CDCA4, CSNK2A1, SLC4A11, CTD-2318O12.1, TRIM74,
PRRC2B, DRC4, MEX3D, PHF13, MAGEB2, POLR3G, ERCC2, MDFI, CCNP, CCT2, PKN3, TIMM17A, YARS1, ELAC2, DPY19L1, PRMT1, USP39, NME1, DCAF7, DIRAS1, SH2D5, GSK3A, PSMD11, TRRAP, KLF16,
NRDC, TEAD4, POLG2, DAG1, WDCP, RP11-551L14.7, UBE2H, PHLDA1, AC068134.10, CDC25A, PPP1R26, FRMD5, CHPF, ACOT7, RUMY3, PPM1G, MOSPD1, LDLRAD3, YBX1, EZR, KLHL29, TCOF1, PPP2R2C, EIF3A, MEIOSIN,
DHX30, POLR2A, FBXL16, LARP1, MAGEA2, TBCD, MAPK12, HGS, SUPT6H, CHAF1A, ZDHHC8, MPP3, TACC3, CDCA8, LSM14B, QRICH2, MCM2, FOXC1, EPOP, TPX2, SCRN1, GIT1, ZBTB5, KCNJ12, CDK4
